Juvenile myoclonic epilepsy
Homo sapiens, Enrichr library Jensen DISEASES

Set type: genes associated with a disease
Resource: http://diseases.jensenlab.org/

Genes (11):
- HLA-F (major histocompatibility complex, class I, F)
- TMEM14A (transmembrane protein 14A)
- LRRC1 (leucine rich repeat containing 1)
- ME2 (malic enzyme 2)
- PAQR8 (progestin and adipoQ receptor family member 8)
- FBXO9 (F-box protein 9)
- TRAM2 (translocation associated membrane protein 2)
- PPP2R5D (protein phosphatase 2 regulatory subunit B'delta)
- DRC5 (dynein regulatory complex subunit 5)
- SLC23A3 (solute carrier family 23 member 3)
- BRD2 (bromodomain containing 2)
